Set: PMC10290283-biol-2022-0622-sm3.pdf-183-ABL2 ABL2
Species: Homo sapiens
Database: Enrichr library Rummagene kinases
Study: PMC10290283
Set type: gene sets mined from supplementary tables of open-access papers
Resource: https://rummagene.com/

Genes (34):
EPHA7, ZDHHC4, ACAD10, PEG3, NAGPA, ENGASE, MB21D2, CFAP61, ARFGAP2, PSMB6, NUP153, GLUD2, PGPEP1L, REPS1, LIN9, ATF5, MTCP1, MGA, GLUD1, ARNT2, AXIN2, MAP2, PWP2, SRSF6, FLACC1,
IAH1, OR2C1, AKR1A1, TMEM248, WDR12, SLC25A37, LBX2, COPS7B, DDX4
